# Tetraamelia-multiple malformations syndrome ORPHA:3301

Organism: Homo sapiens
Source: Enrichr library Orphanet Augmented 2021
Set type: genes associated with a disease
Resource: http://www.orphadata.org/

Genes (102):
AADAT, ABCG4, ADGRB2, ADGRL2, ADGRL3, ANK2, APLP1, ARHGEF25, ARNT2, ASTN1, B4GALNT1, C11orf87, C2CD4C, CACNA2D1, CACNG7, CAP2, CERS1, CHN1, CLVS2, CNTFR, CPE, CRMP1, CSPG5, CSRNP3, DAB2IP,
DCLK1, DDAH1, DZIP1, EDIL3, EFNB3, ENAH, EPB41L1, EPHA5, ETV1, FAM171A2, FAM171B, FIGN, FNDC4, GAP43, GLRB, GPR37, HSPA12A, INA, KCNT2, KCTD16, LARP6, LIFR, LINGO1, LRCH2, LRFN5,
LRP4, MAGI1, MAP1B, MAP2, MAPK4, MEIS3, MID1, MPDZ, MTCL1, NCAN, NCKAP1, NDRG4, NR2F1, NUAK1, NYAP1, OPCML, PALM, PHYHIP, PTN, PTPN21, PTPRG, PURG, RBFOX2, RIMS4, RSPO2,
SCARA3, SCG2, SDC3, SEZ6L2, SHC3, SHISAL1, SLIT2, SMIM10L2B, SNAP25, SNAP91, SRRM3, ST6GALNAC5, STMN2, SULT4A1, SYT1, TCEAL7, TEAD1, TENM3, TMEFF1, TMEFF2, TMEM200C, TMEM59L, TUBB2B, TUBB3, WASF1,
WASF3, WNT3
